microRNA set: 2810055G20Rik
Species: Mus musculus
Database: miEAA, NPInter mature

microRNAs (4):
mmu-miR-135b-5p, mmu-miR-340-5p, mmu-miR-135a-5p, mmu-miR-323-3p
